Organism: Homo sapiens
Source: ChEA3 tissue library, brain
Content: genes co-expressed with the factor in samples of this tissue

Co-expressed genes (300):
SHOX, CFAP251, SLC2A4, MACC1, FADS3, PPM1N, ZNF26, RP5-994D16.11, RP1-188K17.2, RP11-38O23.4, CST12P, GM2AP1, SLC4A1, RP11-359P18.2, SPTLC1P2, RP11-1081K18.1, BTBD7P1, RP11-438N5.4, LMOD3, CYCSP26, ZNF688, CHCHD2P4, IGHVII-74-1, AC087499.9, TRMT112P2,
CTD-2535P7.2, MTATP6P29, IGHV3-16, OR4S2, OR2W4P, NDUFB4P7, RP11-665E10.3, GDPGP1, AC010468.3, OR9Q2, TEX13A, OR13C8, RP11-657G5.2, RP11-12D5.4, RP11-248E9.1, RP11-222O23.1, RP11-321E2.12, OR4A50P, MS4A13, USP9YP18, RP11-629O1.4, RPL12P46, COX6B1P6, RP1-127L4.10, RP1-197J16.1,
OR4U1P, DUXAP11, RP11-507F16.1, KRTAP25-1, OR10J4, NR1H5P, POTEB2, RP11-244C20.2, IGHVIII-44, RP11-89A16.1, CFTRP2, YPEL5P1, MRPS18BP1, RP11-573M3.4, RP13-526J3.1, RP11-745K9.2, RP11-536P16.8, RP11-767C6.1, CRIPTOP1, RP1-225L15.1, RP11-1281K21.10, IGHV3OR16-15, RP4-593A12.1, OSBPL9P5, RBMY2OP,
RP1-20N18.10, RP11-344A7.1, OR4L1, RP11-556I14.3, RP13-644M16.3, RP11-696N14.3, RP11-814M22.2, BTG3P1, RP11-554L12.3, AC004062.2, RP5-905H7.4, OR4S1, RP6-166C19.14, RP11-558F24.2, CNOT4P1, UBE2V1P10, OR6K5P, RP11-678B3.1, RBMY2YP, RP11-56L13.4, AC010086.1, RP11-567B20.1, RP11-782E2.2, OR7A18P, CFTRP3,
RP11-80N2.2, OR5H2, RP11-157B13.1, RP11-157B13.14, OR10J7P, DEFB106A, RP11-510D21.2, CTD-2593A12.3, RBMY2GP, HMGN1P6, OR52E1, DUX4L31, OR51F3P, RP11-325M4.2, PRAMEF30P, RP11-180I4.1, CHCHD2P1, BNIP3P7, RP11-73E17.3, HMGN1P32, DEFB107B, RP11-1072C15.7, OR9G1, RP11-715F10.6, RP11-407A16.8,
RP11-170L9.1, RP11-93O17.2, RPL31P9, OR5M5P, CTD-2272G21.1, RPL36P20, TRBV17, RP11-10A14.8, OR5F1, RP11-557C9.1, RP11-354B3.1, OR4C13, SURF6P1, RP11-359P18.6, USP9YP9, DUX4L21, AC063976.2, RP11-471G13.5, DEFB107A, AC087651.2, RP11-164O23.5, TRAV7, OR5M9, SULT1C2P2, RP11-323I14__A.1,
AC104772.1, USP9YP32, USP9YP7, RP11-379J13.1, TRAJ36, RP11-665E10.1, MTND3P4, TRBV14, RP3-393B19.1, OR4C16, CTD-2230M5.1, RP11-756D7.1, RP11-15D14.2, OR4A18P, RP11-435I3.1, OR5AP1P, RP11-200A13.3, GSTA12P, RP11-467M13.3, AC083760.1, RP11-432M8.15, RP11-129I12.3, RP11-393K12.4, RPS27AP14, RP11-762J3.1,
RPS27P1, AL133475.1, REXO1L6P, OR4K13, AC127391.3, IGKV3-34, RP11-876F14.2, MRPL42P6, OR4C9P, OR4K15, CDY19P, RP11-75N20.2, TOMM22P6, RP11-157B13.13, RP11-157B13.3, RP11-632K21.6, RP11-455J15.1, USP9YP12, OR4K14, CHCHD4P2, RP11-626K17.2, RP11-89C3.2, RP1-302D9.5, OR11H5P, MTCO2P5,
OR7G2, IGHV3-57, RP1-209B9.2, PPP1R26P5, RP11-312A15.1, CTB-186H2.2, KIR2DS5, OR8U3, LSM1P2, AF003529.2, RP11-127H13.1, RP11-515C16.7, RP11-341A22.1, OR5AC2, MTND3P9, RP11-536C10.2, RP5-905H7.6, TRAJ41, RP11-496I2.7, RP11-812E19.9, GEMIN2P1, AC097499.2, RP11-169E6.3, OFD1P8Y, IGLV3-2,
RP11-101P17.14, OR4A41P, RP4-552O12.1, OR9G2P, RARRES2P9, OR4R2P, OR4P4, MTCO2P32, KRTAP9-7, VN1R64P, ZNF736P3Y, RPL39P28, RP1-172I22.1, RP11-388E23.4, OR4A19P, PPATP2, IGHVII-31-1, NDUFB4P9, RBMY2CP, RBMY2DP, SPRR2B, OR10AK1P, RP11-656A10.1, RP11-360A9.3, RP11-369J21.11,
CTA-125H2.3, RPL30P9, CDY15P, RP11-468N14.6, OR4A21P, RP11-95P2.4, OFD1P13Y, MTCO3P1, SEPTIN14P17, AC007136.1, PUDPP3, MTCYBP9, KRT19P6, RP11-769N21.2, RP11-432M8.7, MTND1P4, CTC-258N23.3, RP3-491M17.1, OR5W1P, RP11-220H4.2, RP11-618I10.4, HLA-DQB3, LA16C-60G3.5, OR5G1P, RP11-539D10.1,
RP11-758I14.2, IGKV2-19, RP11-80F22.16, RP11-341G2.3, RP11-26F2.2, IGHV3OR16-16, DPH3P2, OR4K17, RP11-593P24.4, RNF138P2, RP11-782K4.1, RBMY2AP, CTC-394G3.2, OR5BN2P, IGKV2D-23, FABP5P13, IGLV10-67, GRAMD4P1, RP11-373D7.1, OR4K4P, RP11-693I21.1, AC009892.2, DEFB127, LRRC34P2, CYP2A7P1

Transcription factor: PPARA (peroxisome proliferator activated receptor alpha)
